abolished error-free translesion synthesis of cyclobutane pyrimidine dimers
Schizosaccharomyces pombe, PomBase single-locus phenotype annotations

A cell phenotype observed in the vegetative growth phase of the life cycle in which the repair of cyclobutane pyrimidine dimers by error-free translesion synthesis does not occur.

Identifier: FYPO:0005327
Synonyms: abolished error-free translesion synthesis across TT-CPD; abolished error-free translesion synthesis of cyclobutane pyrimidine dimers during vegetative growth
Parent terms: is a abnormal error-free translesion synthesis

Genes whose perturbation gives this phenotype (2):
- pcn1 (DNA polymerase delta processivity factor): pcn1-K164R (amino_acid_mutation, Not assayed or wild type, reporter gene assay) PMID:20453833
- rhp18 (postreplication repair E3 ubiquitin-protein ligase): rhp18delta (deletion, reporter gene assay) PMID:20453833
